C2CD2L (Homo sapiens): relations recorded in MSigDB transcription factor motif sets

C2CD2L has its expression controlled by AR; EBF2; EGR1; EGR2; EGR3; ETS2; ETV4; ETV7; FOXJ2; GABPA; GABPB2; GTF2A1; GTF2A2; HAND1; HNF4A; JUN; LMO2; MAZ; MEF2A; MIF; MTF1; MYC; MYOD1; NFE2; NR2F2.
C2CD2L has its expression controlled by NR3C1; OR5I1; PAX4; PGR; PITX2; RFX1; SP1; TCF3; TFAP2A; TFAP2C.